# DEL2 binding targets

Organism: Arabidopsis thaliana
Source: Plant Cistrome DAP-seq (O'Malley et al. 2016)
Assay: DAP-seq on native, methylated leaf genomic DNA
Peaks: 1401
Target rule: peak summit from 1,000 bp upstream to 200 bp downstream of the gene start

Genes with a peak near their start (513):
HSFA3, AT5G52495, AT4G26600, AT5G45580, AT1G20500, PRA1.G1, AT5G10455, AT4G17100, AT2G38710, AT5G14560, PCK2, LURE1.3, AT5G27230, GH9B6, AT5G23970, CDT1A, AT2G38152, AT1G03540, AT4G08640, RPA32B, AT3G54060, AT1G16000, AT1G75150, AT2G24617, E2F1,
AT5G59990, FTA, AT5G30490, HAT3.1, AT5G38040, AHP2, AT1G31319, CHX17, AT5G35753, AT5G16420, RBR1, AT1G73940, IBM1, AT2G31271, AT5G41870, PKP-BETA1, HTB4, AT4G26055, AT1G55630, AT4G16141, MSH6, AT4G19590, AT5G16680, AT1G31760, PSAT1,
AT1G31840, AT5G10390, AT1G31835, CAX1, AT5G22760, ZIFL2, AT1G21960, AT1G01115, AT4G25150, PSF1, AT5G59960, AT5G64541, HAG2, AT2G41830, SDG4, GTE7, SNI1, CYCD5;1, AT1G15060, SSL4, AT2G22720, AT2G25670, AT4G21570, MBF1C, MSH7,
AT2G34400, AT2G43865, EMB3006, PSF2, AT3G21475, AT5G63270, PMS1, AT3G53670, AT3G12540, SLD5, CTF18, AT5G16410, ACO2, AT2G37960, AT5G14030, AT3G41761, AT1G75160, EMB1968, DDB1B, AT2G34800, MCM5, AT2G14910, UMAMIT41, ORC1A, AT2G20110,
AT3G28925, SRS, AT1G16445, BGLU13, AT1G54290, AT1G29179, AT1G19650, AT3G12290, DPB2, AT3G43880, AT3G57730, AT5G18710, AT1G71470, AT1G19330, AT1G26330, AT3G17340, AT3G04350, LOG8, ATIM, AT2G30550, AT1G20100, PDC2, AT2G41190, PLC8, AT4G12917,
AT3G21480, AT5G13660, RECQI1, MSI2, MUB5, emb1379, AT1G18090, AT3G56870, AT1G80530, AT1G24290, ABCG7, AT4G22250, AT3G32130, MIR405b, AGD7, SYP21, AT3G07580, AT2G37585, CNGC7, SWEET6, REN1, AT1G30680, ACR7, AT5G10900, MAC5B,
AT1G74088, ORC4, AT4G20790, ALY2, PAO3, AT2G04020, AGL34, AT2G36895, AT3G05725, TBL26, CLE40, FBL17, CYP702A5, AT1G11362, AT1G44050, KT2/3, AT3G42660, MET1, COP9, AT5G18720, AT2G19320, AT4G35130, AT5G59690, CCMH, AT3G57440,
COX10, AT5G14020, PYL7, MCM3, DRS1, AT5G43530, AT5G38930, RAP2.1, AT1G56610, AT5G06580, GH9B1, AT2G45710, WAKL1, ADT6, AT3G27130, AT2G45700, AT4G10740, AT5G64910, GR1, CNGC18, AT4G05136, AT5G24340, AT3G50685, FBS4, CDKC;1,
NRAMP5, AT1G05340, LPP2, AT3G23740, AT5G19720, AT5G48990, AT2G24320, RNR1, NUDT24, MIR405d, AT5G18630, ARP, AT1G19480, AT3G46950, AT4G19510, AT1G23300, AKR2, AT1G36050, AT3G32040, AT5G27870, AT4G12640, PCNA1, AT3G53342, IAA14, EMB2786,
AT3G09670, ABAP1, AT3G07600, AT1G17520, PGK, CDC6, AT1G10652, UVR3, AT1G74860, AT5G40316, AT4G17540, CYP77A9, ABCF4, AT5G02815, AT4G01020, AT4G06536, AT3G45570, AT4G35030, AT4G19360, AT4G21105, AT5G02350, AT5G04780, AT4G08230, AT1G19110, AT2G44580,
MSH3, AT3G27590, PDE312, HTA11, AT5G56745, RPA70D, AT4G08800, MAC5A, AT5G16100, AT2G38630, HMGB3, CYP712A2, AT1G78640, MAP65-5, GTG2, AT4G14120, AT2G25450, AT3G06340, AT1G09130, AT1G15830, AT3G05620, AT2G17845, AT5G33390, AT3G07590, AT5G26830,
EMB3103, AT2G24970, JKD, AT4G35987, AT5G10910, AT3G48490, AT5G59900, AT4G35985, AT3G53850, AT2G45860, AT2G45870, AT4G18740, AT1G68860, AT4G08351, LHCB6, AT1G68850, AT5G65100, AT5G41860, PCNA2, PP2AA3, AT3G59830, AT2G20250, AT4G28000, AT2G14247, MSI3,
POLA3, AT1G20110, AT1G14770, ETG1, TIL1, APG2, AT5G18700, AT3G63400, UBA2A, AT4G09965, ICU2, IMPA-7, BARD1, NF-YB10, AT1G42960, AT1G44820, ERD7, FAS2, AT1G45230, BBC1, AT2G21850, AT3G06890, HVA22K, AT4G19570, EXL3,
AT1G02330, AT1G48580, AT1G29041, AT5G49215, AT3G14740, AT5G37940, KOM, AT3G48540, DOT4, MCM6, MS3, AT5G40320, PFS2, AT3G52630, FANCM, AT3G47580, AT3G02820, YLMG1-2, AT4G26965, AT3G06880, RABA4D, PTAC2, AT3G14060, AT3G27120, MCM9,
MED19A, CPK24, AT2G38590, AT3G47170, AT3G27630, RAD5, LACS4, AT1G74060, ORC2, AT3G06770, PERK14, AT3G23700, RLP31, RAD9, FAS1, SARK, MCM8, PIPK10, FLA20, AT3G53680, AT1G19880, BPC4, ATXR6, RGP4, CAX9,
AT5G33806, POLD3, AT3G29300, AT5G06590, AT4G08790, AT3G04890, AT3G29580, RPA70B, AT1G15825, AT4G02465, NAF1, CTF7, AT5G61865, AT5G10370, EMB3114, AT4G23860, RLP52, AT3G02810, ALG10, AT5G10460, AT1G79950, GNA1, AT3G27640, AT1G03070, GDU6,
AT3G20490, AT5G67090, AT5G63280, AT1G67635, AT5G52220, AT4G39240, AT1G64920, ORC6, RAD52-1, HCF208, CHR24, AT4G02055, AT2G01023, DRT102, AT4G35025, AT4G20325, AT5G26673, AT1G48360, HMGB6, AGL90, AT3G54740, AT2G45620, HTA9, AT5G18740, AT1G04090,
AT5G43640, AT5G40460, POLA2, ORC3, BPA1, AT5G19920, AT2G19310, MCM4, GATA16, DIM1A, AT1G54300, XIC, AT3G56810, MCM2, ORC1B, AT2G29679, AT5G02220, AT4G28310, cPT4, AT5G05330, BRCA1, RAB1C, NIP2;1, EMB2813, RHL2,
AT4G23520, AT1G29630, NAC3, PREP2, AT1G77620, AT3G06520, STP7, AT4G10750, AT5G24206, AT4G02900, AT4G25550, AT2G39870, CYCA3;1, OTP84, TAF5, SERK4, ICK6, AT4G09970, AT5G52950, LCR40, AT4G21640, AT1G12423, AT3G57740, AT1G80720, AT1G58590,
AT3G02930, UBP21, MIR398c, NFU4, AT1G52825, AT2G32040, GGH3, AT3G12170, AT3G14890, CLC-E, PRR7, LBD4, DUT1, BRCA2(IV), AT5G63960, AT1G29560, AT3G53668, TSO2, AGL36, AT1G27050, CHR17, LYM3, AT5G62650, AT1G20720, AT2G39865,
AT3G18260, AT3G59052, AT1G71460, AT4G10950, SCA3, AT5G64380, PSAE-2, AT3G52110, ATJ6, AT5G52960, RPA2, AT5G54970, AT1G56180

Family: E2FDP
Product: DP-E2F-like 2
GEO sample: GSM1925282
